# deactivation of mitotic spindle assembly checkpoint

Organism: Macaca mulatta
Source: Gene Ontology annotations
Aspect: biological process
Evidence codes: IEA electronic annotation

A positive regulation of the mitotic metaphase/anaphase transition that results from deactivation of the mitotic spindle assembly checkpoint.

Genes annotated directly (2):
- PRAP1 (proline rich acidic protein 1): involved in, IEA
- MAD2L1BP (MAD2L1 binding protein): involved in, IEA

Identifier: GO:1902426
Synonyms: mitotic spindle assembly checkpoint silencing; mitotic spindle assembly deactivation
Parent terms: is a negative regulation of mitotic spindle assembly checkpoint signaling
